# Abnormal Tricuspid Valve Morphology

Organism: Homo sapiens
Source: Harmonizome dataset DisGeNET Gene-Disease Associations
Set type: disease
Association: gene-disease associations curated from genetic association studies
Measurement: genetic association by data aggregation from genome-wide association and other genetic association studies

any structural anomaly of the valve located between the right atrium and the right ventricle of the heart, and contains three cusps, the anterior cusp (infundibular cusp), the posterior cusp (marginal cusp), and the septal cusp (medial cusp), attached to the outer fibrous ring (anulus) (Mammalian Phenotype Ontology, MP_0002624)

Genes (11):
- WASHC5 (WASH complex subunit 5)
- GATA6 (GATA binding protein 6)
- RPS6KA3 (ribosomal protein S6 kinase A3)
- AGGF1 (angiogenic factor with G-patch and FHA domains 1)
- RIT1 (Ras like without CAAX 1)
- ROR2 (ROR family WNT receptor 2)
- GATA4 (GATA binding protein 4)
- CRELD1 (CRELD disulfide isomerase 1)
- NR2F2 (nuclear receptor subfamily 2 group F member 2)
- NXN (nucleoredoxin)
- CCDC22 (CCC complex scaffolding subunit CCDC22)

Link: https://www.disgenet.org/browser/0/1/0/C4025753
